Gene set: Bare Lymphocyte Syndrome
Species: Homo sapiens
Database: Enrichr library DisGeNET
Set type: genes associated with a disease
Resource: https://www.disgenet.org

Genes (21):
- MAPK1 (mitogen-activated protein kinase 1)
- TAP1 (transporter 1, ATP binding cassette subfamily B member)
- MNAT1 (MNAT1 component of CDK activating kinase)
- CIITA (class II major histocompatibility complex transactivator)
- RFX1 (regulatory factor X1)
- B2M (beta-2-microglobulin)
- SDS (serine dehydratase)
- CD3E (CD3 epsilon subunit of T-cell receptor complex)
- HLA-C (major histocompatibility complex, class I, C)
- ZAP70 (zeta chain of T cell receptor associated protein kinase 70)
- AK2 (adenylate kinase 2)
- TFRC (transferrin receptor)
- NT5C3A (5'-nucleotidase, cytosolic IIIA)
- RFXAP (regulatory factor X associated protein)
- JAK3 (Janus kinase 3)
- ANXA2 (annexin A2)
- ANKRA2 (ankyrin repeat family A member 2)
- RFXANK (regulatory factor X associated ankyrin containing protein)
- RFX5 (regulatory factor X5)
- CD3D (CD3 delta subunit of T-cell receptor complex)
- HLA-A (major histocompatibility complex, class I, A)
